Compounds and their targets, DGIdb
Organism: Homo sapiens
Each line gives the genes, then the name.

TRPV1 (TTD) -> PMID25666693-Compound-108
TRPV1 (TTD) -> PMID25666693-Compound-113
TRPV1 (TTD) -> PHE-377
TRPV1 (TTD) -> PMID25666693-Compound-117
TRPV1 (TTD) -> PMID25666693-Compound-123
TRPV1 (TTD) -> PMID25666693-Compound-126
TRPV1 (TTD) -> PMID25666693-Compound-127
TRPV1 (TTD) -> PMID25666693-Compound-131
TRPV1 (TTD) -> PMID25666693-Compound-133
TRPV1 (TTD) -> PMID25666693-Compound-140
TRPV1 (TTD) -> PMID25666693-Compound-142
TRPV1 (TTD) -> PMID25666693-Compound-152
TRPV1 (TTD) -> PMID25666693-Compound-155
TRPV1 (TTD) -> PMID25666693-Compound-157
TRPV1 (TTD) -> PMID25666693-Compound-18
TRPV1 (TTD) -> PMID25666693-Compound-2
TRPV1 (TTD) -> PMID25666693-Compound-20
TRPV1 (TTD) -> PMID25666693-Compound-21
TRPV1 (TTD) -> PMID25666693-Compound-22
TRPV1 (TTD) -> PMID25666693-Compound-25
TRPV1 (TTD) -> PMID25666693-Compound-31
TRPV1 (TTD) -> PMID25666693-Compound-33
TRPV1 (TTD) -> PMID25666693-Compound-39
TRPV1 (TTD) -> PMID25666693-Compound-5
TRPV1 (TTD) -> PMID25666693-Compound-50
TRPV1 (TTD) -> PMID25666693-Compound-55
TRPV1 (TTD) -> PMID25666693-Compound-60
TRPV1 (TTD) -> PMID25666693-Compound-64
TRPV1 (TTD) -> PMID25666693-Compound-66
TRPV1 (TTD) -> PMID25666693-Compound-68
TRPV1 (TTD) -> PMID25666693-Compound-70
TRPV1 (TTD) -> PMID25666693-Compound-74
TRPV1 (TTD) -> PMID25666693-Compound-75
TRPV1 (TTD) -> PMID25666693-Compound-79
TRPV1 (TTD) -> PMID25666693-Compound-8
TRPV1 (TTD) -> PMID25666693-Compound-83
TRPV1 (TTD) -> PMID25666693-Compound-87
TRPV1 (TTD) -> PMID25666693-Compound-88
TRPV1 (TTD) -> PMID25666693-Compound-92
TRPV1 (TTD) -> PMID25666693-Compound-93
